Organism: Homo sapiens
Source: Probes & Drugs

Targets (4):
- ADORA1 (adenosine A1 receptor): biochemical pActivity 6.75; cellular pActivity 5.96
- ADORA2A (adenosine A2a receptor): biochemical pActivity 6.1; cellular pActivity 6.79
- ADORA2B (adenosine A2b receptor): cellular pActivity 8.91
- ADORA3 (adenosine A3 receptor): cellular pActivity 4.62

Compound: PD091731
